# Leukoencephalomyelopathy

Organism: Rattus norvegicus
Source: Rat Genome Database disease ontology annotations
Evidence codes: ISO sequence orthology

A recessively inherited neurodegenerative disorder that affects the white matter of the central nervous system (CNS). (www.vetmed.umn.edu)

Genes annotated directly (1):
- Napepld (N-acyl phosphatidylethanolamine phospholipase D): ISO from OMIA PMID:1429164

Identifier: DOID:9007548
Synonyms: LEMP
Parent terms: is a autosomal recessive disease; is a Nervous System Heredodegenerative Disorders
